Organism: Arabidopsis thaliana
Source: Gene Ontology annotations
Aspect: biological process
Evidence codes: IGI genetic interaction

Genes annotated directly (3):
- AHP2: acts upstream of or within, IGI with AHP5, AHP2, AHP3 PMID:28633292
- AHP3 (histidine-containing phosphotransmitter 3): acts upstream of or within, IGI with AHP5, AHP2, AHP3 PMID:28633292
- AHP5 (histidine-containing phosphotransfer factor 5): acts upstream of or within, IGI with AHP5, AHP2, AHP3 PMID:28633292

GO term: antipodal cell differentiation
The process in which an uncellularized nucleus cellularizes and acquires the specialized features of an antipodal cell.
Identifier: GO:0009557
Parent terms: is a cell differentiation; part of megagametogenesis
